GO term: cellular response to nitrogen starvation
Species: Sus scrofa
Database: Gene Ontology annotations
Description: Any process that results in a change in state or activity of a cell (in terms of movement, secretion, enzyme production, gene expression, etc.) as a result of deprivation of nitrogen.
Identifier: GO:0006995
Parent terms: is a cellular response to starvation; is a cellular response to nitrogen levels
Aspect: biological process
Evidence codes: IBA biological aspect of ancestor

Genes annotated directly: involved in, IBA (7):
A0A4X1VC33, ATG5, ATG7, BECN1, BECN2, GABARAPL2, MAP1LC3C
